Organism: Mus musculus
Source: MSigDB 2026.2.Mm, Mammalian Phenotype Ontology

Members (22):
Afdn Axin1 Bmp4 Cep20 Crb2 Ddx11 Exoc4 Exosc1 Gm42742 Htt Nr5a2 Prkci Ptk2 Rab10 Rad51 Rprd2 Spring1 Suz12 Tln1 Trim59 Tsix Washc1

Gene list: MP_ABNORMAL_AMNIOTIC_CAVITY_MORPHOLOGY
any structural anomaly of the closed space between the embryo and the amnion, containing the amniotic fluid; it is formed by the fusion of the parts of the anterior and posterior amniotic folds
Exact source: MP:0011199
